SSX7 (Homo sapiens): relations recorded in curated interaction databases

SSX7 interacts with CIB1 (IntAct/BioGRID) [PMID 32296183]; DHX32 (BioGRID) [PMID 33961781]; DNAAF11 (IntAct/BioGRID) [PMID 32296183]; LRRC45 (IntAct/BioGRID) [PMID 32296183]; MARS2 (BioGRID) [PMID 33961781]; SAAL1 (BioGRID) [PMID 32296183]; SERTAD1 (IntAct/BioGRID) [PMID 32296183]; SSX2 (IntAct/BioGRID) [PMID 28514442]; SSX2B (IntAct/BioGRID) [PMID 28514442]; SSX3 (IntAct/BioGRID) [PMID 28514442, 33961781]; WWC1 (BioGRID) [PMID 33961781].